Organism: Homo sapiens
Source: Gene Ontology annotations
Aspect: molecular function
Evidence codes: EXP inferred from experiment; IC inferred by curator; IDA direct assay; IEA electronic annotation; ISS sequence or structural similarity; TAS traceable author statement

Genes annotated directly (2):
- PAPSS2 (3'-phosphoadenosine 5'-phosphosulfate synthase 2): enables, IC PMID:23824674; TAS; IEA; ISS
- PAPSS1 (3'-phosphoadenosine 5'-phosphosulfate synthase 1): enables, IDA PMID:14747722; EXP PMID:9576487; EXP PMID:9648242; EXP PMID:9668121; 3 more

GO term: sulfate adenylyltransferase (ATP) activity
Catalysis of the reaction: sulfate + ATP + H+ = adenosine 5'-phosphosulfate + diphosphate.
Identifier: GO:0004781
Synonyms: ATP:sulfate adenylyltransferase activity; sulphate adenylyltransferase (ATP) activity
Parent terms: is a sulfate adenylyltransferase activity
